Organism: Homo sapiens
Source: Probes & Drugs

Targets (9):
- CLK1 (CDC like kinase 1): biochemical pActivity 7.15
- DYRK1A (dual specificity tyrosine phosphorylation regulated kinase 1A): biochemical pActivity 7.4
- DYRK2 (dual specificity tyrosine phosphorylation regulated kinase 2): biochemical pActivity 6.28
- GRK2 (G protein-coupled receptor kinase 2): biochemical pActivity 6.28
- GSK3A (glycogen synthase kinase 3 alpha): biochemical pActivity 7.4
- GSK3B (glycogen synthase kinase 3 beta): biochemical pActivity 7.75; cellular pActivity 6.62
- KCNH2 (potassium voltage-gated channel subfamily H member 2): biochemical pActivity 7.3; cellular pActivity 7.36
- LYN (LYN proto-oncogene, Src family tyrosine kinase): biochemical pActivity 6.77
- MAPK7 (mitogen-activated protein kinase 7): biochemical pActivity 6.66

Compound: Indazole derivative 6
